ZBTB24 (zinc finger and BTB domain containing 24)
Homo sapiens, ChEA3, Enrichr query co-occurrence library

Content: the 300 genes that most often appear with the factor in gene lists submitted for enrichment analysis

Co-occurring genes (298):
NCOA3, AURKB, HOOK2, EGR1, BHLHE40, SGK1, POLR1B, PDPK1, POLR1G, PITRM1, LRIG1, ARID5B, FEM1C, PIK3R1, MYC, TRAF3, KLF6, DNPEP, IRS2, JUN, PRNP, DDIT4, HOOK1, FOS, CTDSP2,
MRPS12, ITM2C, SERPINB8, PKN1, SRCAP, TCF7L2, HHAT, POPDC1, TRIB1, EPRS1, BCLAF1, NFKBIA, FANCA, PXDN, EFNA2, HOOK3, DDX21, CHD6, DUSP6, DUSP12, LCOR, CHEK2, ZFP36L1, PIGU, AMD1,
CITED2, PLPPR3, RHOB, STK17B, SOCS2, BTG2, ATF3, HECA, IRF1, BRWD1, SMIM29, TXNIP, CDC42EP3, NEDD4L, ETS1, FYN, B3GNT2, CCN2, RRS1, SIRT1, CELSR1, TNFAIP3, MELTF, JUNB, SGK3,
FKBP5, STAT1, GNPDA1, POLR2D, CD44, COLEC11, TMPO, BTG1, TSC22D1, RGS2, FLNB, JARID2, SLC39A10, GATD3, TGIF1, KLHL24, SLC38A1, PHLDA1, ZFP36L2, PTP4A3, DDR2, SESN1, VEGFA, GADD45B, LRRFIP1,
RRP15, PRKCSH, CCND2, BCL11A, ETS2, CDKN1A, GDF15, DLEC1, BCL6, RYBP, FOXO3, ARHGEF3, KLF4, NABP1, SLC20A1, ID1, SATB1, PMAIP1, ATP1B1, VSIG2, ID3, FZD9, ABHD2, SYNCRIP, THBS1,
DHX8, IGF1R, CD83, PPRC1, FOXP1, ZBTB44, HNRNPU, PLK2, INTS6, KLF11, LNPEP, LPIN1, ENAH, MRTFA, MBNL1, CHD7, MAT2A, USP36, SLC2A3, CSRNP1, ANK3, REV3L, ZBTB2, FOXO1, EGR2,
ARRDC3, SLC4A7, MSH6, NFAT5, LYST, CFLAR, CCND1, HMOX1, WDR43, ARL4C, IVNS1ABP, FOXN3, LRP8, SLC38A2, PSAT1, NR3C1, DHX15, RIPOR2, DMTF1, GTPBP4, GADD45G, PPARGC1B, CEMIP2, PDE4DIP, MLF2,
DDIT3, SERTAD2, IER3, DUSP5, KLF13, ZFHX3, KLF10, BRIP1, NFKB1, ELOVL6, MTF2, AKAP12, FOXN2, XK, TOB1, DST, KDM5B, BAZ2B, TPD52, PHACTR2, NUP153, USP7, RNF125, PARP1, NAA15,
ZBTB10, SLC7A1, GADD45A, CDK19, PRDM1, MICAL1, AGO2, NDRG1, NDUFAF4, ATP2B1, SOAT2, ATOSA, NIBAN1, CISD2, NOCT, ATF7IP, MTHFD1L, POLR1F, AHNAK, GLS2, SKIL, ZFP36, NCOA7, JMJD1C, HIF1A,
MAP3K1, TRPS1, IER5, ABLIM1, TRIM33, TGFBR3, INSIG1, CDC7, MAPK6, DPYSL2, TNFAIP8, TFAM, ZMYND8, FNDC3B, UGCG, LPP, MGAT4A, PFKFB2, NFIA, SERBP1, AGPAT5, OSER1, CREBRF, BCL2, PFKFB3,
JADE1, ZC3HAV1, HIVEP1, MYLIP, NRIP1, MDM4, MGAM, CDK6, DYRK2, XBP1P1, ARID1B, CXCR4, ABL2, GNAS, CCNG2, SNX10, AEN, SORL1, SYNE1, NUFIP2, GNL3, RRP1B, SMAD7, PDCD4, NOLC1,
PMEPA1, RABGAP1L, CHD9, LDLR, TSC22D3, HBP1, EPC1, CCN1, LPAR1, ETNK1, HIVEP2, TNRC6B, STAT3, PPP1R15B, MCL1, CDC6, ELL2, ST6GAL1, RUNX1, OGA, DOCK10, PBX1, NR4A2
